Organism: Homo sapiens
Source: ChEA3 tissue library, upper GI
Content: genes co-expressed with the factor in samples of this tissue

Co-expressed genes (300):
AC008984.6 CTC-444N24.9 FGF6 PRR21 GJA10 EZH2P1 CTD-2537L20.1 Z69890.1 HMGB1P7 SERBP1P4 RP1-300I2.2 RPL39P25 MRPS10P1 CTC-320C6.1 OR4F4 RP11-18O11.1 RP11-758N13.3 PRG3 HMGN1P19 OR52N2 RSL24D1P11 MAJIN TSPY3 OR9G4 IFNA10
MYL6P2 TRAV34 RP11-550I15.1 AC016629.7 MTND2P31 GS1-388B5.8 MTND2P2 RP3-339A18.3 NPM1P19 CTD-2105E13.6 TRBV23-1 DUSP13B RP11-132E11.4 HSD3BP2 RPL36AP41 AP000343.1 RP1-37N7.5 UMODL1 AC018693.5 ADAM5 GALR2 ATP6V1G3 DUX4L37 RP11-700F16.2 MTND6P12
RP11-532F6.2 DNASE2B MMEL1 AC105402.2 RP1-128M12.3 APOBEC3A RP1-60G11.1 RP13-638C3.6 SLC7A15P THA1P LRRIQ4 RP11-420C9.1 GOLGA6L3P AP000322.53 CH507-396I9.3 RP11-642E20.5 CLEC19A OFD1P4Y AC007919.19 TNFSF8 LYPD2 AC079354.6 DEFB108D LCN2 RP11-114M5.3
ARSLP1 CLEC4F BNIP3P15 TRBC1 PAGE5 RP11-397A15.4 PGAM1P6 RP11-59H7.1 AC110602.1 AC096664.1 AC093166.4 RP11-371E8.4 CP RARRES2P1 DMRT3 NBPF22P TRAV30 RP11-151G12.2 CDKN2A S100A11P2 HMGB1P16 TDRD5 ABC7-42391500H16.4 TRIM48 TRGC1
RP11-356I18.1 PRKAG3 RP11-56B16.1 RP11-567B20.2 VN1R53P HMGB3P3 MTND4LP19 RP11-337A23.5 NCR3 CTD-2515C13.1 FGF16 OR7E91P FCGR1CP SRD5A2 AC133551.1 PSG3 RPS3AP14 RPL26P35 RP11-379B18.1 TP53TG3F MRPS36P4 AC013262.1 RP11-18O11.2 OR2Y1 RP1-101K10.4
CKAP2P1 XXCOS-LUCA11.5 MUC16 AP000275.64 TBC1D10C AC083863.5 XXYAC-YRM2136_A.2 NPM1P31 RPL12P47 CTD-2057J6.2 RP11-224P11.1 PSG4 RP11-229C3.4 TSPY2 COXFA4P2 EIF2S2P5 PRSS3P2 RP11-793H4.1 TRDN CTAGE1 NDUFS5P2 CALB2 RP11-303G3.9 RPL23AP58 DDX4
RP11-438N5.2 APOL1 GNG5B MYOM1 MYL6P4 GGTLC3 THAP12P1 AC133644.3 RP11-153M7.1 RPS15P9 AC006509.4 H2AB1 NR1D1 KRT223P CTD-2547E10.3 RP11-639E23.1 MSLN RP11-158L12.2 CXCL17 COXFA4L3 SNRPGP3 RP11-728C8.1 RP11-725G5.3 CEACAM7 USP9YP15
RP4-590F24.1 DEFB131A NPAS1 MTND5P40 COX6A2 MTCO1P3 CTD-2309H9.4 MTND3P25 RPL7P2 TMEM235 RP11-483E23.2 CFB S1PR4 RARRES2P10 TPT1P3 DUX4L35 RP11-108B14.1 UQCRHP2 SLAMF1 TCN1 RP11-487E1.2 MTND4LP1 MUC20 RP11-659G9.1 AC115283.1
S100A4 AC006483.5 RP11-78H18.2 LAIR2 ADGRF1 SEM1P1 RP4-570O12.2 RPL29P32 AC073325.2 INTS4P2 BUD31P2 OR52I1 TUBA3C RP11-82H13.2 RPL23AP20 COX6CP6 TECRP2 ATP12A RP11-1113L8.6 ATP6V1B1 NANOGP7 GOLGA8S TUBB8P10 CNGA4 EIF1P3
FOXO1B RAC1P3 HLA-DPA3 IRAG2 RP11-336A10.7 TCP11X1 RP11-618K16.4 TBC1D3B RP11-439I14.1 GSTO3P H4C10P CNGA1 RP11-455B2.9 BTF3P13 RPL21P112 TSPY10 RP11-434D2.11 RP11-703I16.3 RP11-318G8.1 RPL35P8 RP11-548K12.4 RPL12P43 RPL3P11 GARIN4 ICOS
H2AB2 S100P RPL36AP6 ARL4AP2 RP11-430K21.2 RP11-744D14.1 SYTL5 MUC15 TEX12 RP11-274M17.1 AADACL2 SPIC ISG20 CALM2P1 ZNF839P1 RP11-534L6.3 RP11-449I17.9 HSPE1P19 CTD-2315A10.1 CTC-463N11.1 C11orf42 AC012306.2 RAD51AP2 SETP1 NUTF2P7
TRAC ZNF572 WFDC2 RPS4Y1 TRAT1 ALG1L10P PDE4C SAA1 PIGFP1 TTC36 C11orf52 LLNLF-18A12.1 PRSS50 FAM110A RP11-32A1.2 CHCHD4P2 S100A6 MTND5P8 MTCO1P45 RPS15AP9 RP11-331N16.1 MYL6P1 RP5-944M2.4 RP11-49G2.4 RPL23AP25

Transcription factor: TBX20 (T-box transcription factor 20)
